Curated Gene Ontology annotations of one organism
Evidence codes: IDA direct assay; IEP expression pattern; IMP mutant phenotype; ISS sequence or structural similarity

NADPH binding (molecular function, GO:0070402)
- A622 (Isoflavone reductase homolog A622): enables, IDA PMID:19011764

ornithine decarboxylase activity (molecular function, GO:0004586)
- ODC (Ornithine decarboxylase, chloroplastic): enables, ISS

oxidoreductase activity (molecular function, GO:0016491)
- A622: enables, IMP PMID:19011764

cytoplasm (cellular component, GO:0005737)
- A622: located in, ISS

alkaloid biosynthetic process (biological process, GO:0009821)
- A622: involved in, IMP PMID:19011764

nicotine biosynthetic process (biological process, GO:0042179)
- A622: involved in, IMP PMID:19011764
- ODC: acts upstream of or within, IMP PMID:21232776

response to jasmonic acid (biological process, GO:0009753)
- A622: involved in, IEP PMID:19011764
- ODC: acts upstream of or within, IMP PMID:21232776

response to wounding (biological process, GO:0009611)
- A622: involved in, IEP PMID:32688942; involved in, IEP PMID:19011764
- QPT2 (Quinolinate phosphoribosyltransferase [decarboxylating] 2, mitochondrial): involved in, IEP PMID:32688942
- ODC: involved in, IEP PMID:32688942; acts upstream of or within, IMP PMID:21232776

Organism: Nicotiana glauca
